Set: TUT1 human tf ARCHS4 coexpression
Species: Homo sapiens
Database: Enrichr library ARCHS4 TFs Coexp
Set type: genes whose expression correlates most with the named gene across public RNA-seq samples
Resource: http://amp.pharm.mssm.edu/archs4

Genes (299):
AAMP, AARS1, ABCB8, AHCY, AKAP8L, AKT1S1, ANAPC2, AP5Z1, APH1A, ARF1, ARFGAP1, ARFIP2, ARHGDIA, ATAD3A, ATF7, ATG2A, ATP13A1, ATXN2L, AURKAIP1, AXIN1, B3GAT3, BAX, BNIP3P5, BOP1, CACTIN,
CAPN15, CARM1, CCAR2, CCDC137, CCDC86, CDC37, CDIPT, CFAP410, CHERP, CHLSN, CHTF18, CHTF8, CHTOP, CIZ1, CLASRP, CLCN7, CLK2, CLPTM1, CLUH, CNOT3, COASY, CORO1B, CPLANE2, CPNE1, CPSF1,
CPSF7, CSNK1D, CSNK1G2, CTB-167G5.7, CTD-2372A4.1, CTU2, CXXC1, CYBC1, DCAF15, DCXR, DDX49, DDX54, DELE1, DHX38, DOHH, DPH2, DPP7, DUS1L, DUS3L, DYNC2I2, E2F4, E4F1, EDC3, EDC4, EEF1G,
EEF2, EIF3B, EIF3C, EIF3G, EIF4G1, EIF4H, EMD, ERF, ESPNP, EXOC7, FAAP100, FAM174C, FARSA, FASTK, FBRSL1, FPGS, FUS, FZD10, GANAB, GCN1, GEMIN4, GIGYF1, GNB2, GTF3C2, GTPBP6,
HCFC1, HDAC10, HDGF, HGH1, HNRNPL, HSF1, IFRD2, IMPDH1, INO80E, INPPL1, INTS1, INTS11, IRF3, ISOC2, KAT8, KIFC1, LMF2, LMNB2, LONP1, LRRC14, MARK2, MAZ, MDH2, MED15, MEN1,
MLST8, MMS19, MOGS, MRPL28, MRPL4, MRPS2, MTND4P11, MYBBP1A, NAGLU, NCKIPSD, NCLN, NCSTN, NDOR1, NDUFV1, NELFB, NEMP2, NFKBIL1, NLE1, NOC2L, NOL6, NOP53, NT5C3B, NUCB1, NUP133, NUP188,
NUP210, OR51B6, PCNX3, PES1, PFDN6, PFKL, PHB2, PHF19, PKN1, PLAGL1, PLEKHG4, PML, POLD1, POLD2, POLDIP2, POLDIP3, POLR2MP1, POLRMT, POM121, PPP6R1, PRCC, PRKCSH, PRMT6, PRPF19, PRPF31,
PRPF6, PRRC2A, PSMD3, PTBP1, PTGES2, PTOV1, PTPN23, PUF60, PYGO2, RAB11B, RALY, RAVER1, RBM10, RBM14, RBM42, RECQL4, RECQL5, RELA, REPIN1, REXO1, REXO4, RGL2, RHOT2, RIC8A, RNF126,
RNF40, RNPS1, RP11-30L15.4, RP11-514P8.6, RP11-71H17.1, RP11-864I4.1, RPL8, RPS2, RPS6KB2, RPSA, RPUSD1, RUSF1, SART1, SART3, SCAF1, SCAP, SCRIB, SCYL1, SELENOO, SETD1A, SF1, SF3A1, SF3A2, SF3B2, SF3B4,
SGCG, SGTA, SKIC2, SLC25A10, SLC25A6, SLC2A4RG, SLC33A2, SLC35B2, SLC4A2, SLC75A1, SMARCD2, SMG5, SMG7, SMPD4, SNAPC4, SNRNP70, SNRPA, SRM, SRRT, SSRP1, ST6GALNAC4P1, SYMPK, SYVN1, SZRD1, TAB1,
TAF15, TAF6, TAF6L, TAOK2, TBL3, TELO2, THOP1, THSD1, TMED9, TMEM115, TMEM250, TMEM259, TMEM86B, TMUB1, TOMM40, TOP3B, TRABD, TRAF7, TRAP1, TRIM28, TRMT1, TRMT2A, TRMT61A, TTLL12, TUFM,
U2AF2, UPF1, USP19, USP36, USP40, USP5, UTP14A, VARS1, WASH2P, WDR45B, WDR46, WDR5, WDR6, XAB2, XPO5, XRCC3, ZFTRAF1, ZNF324B, ZNF446, ZNF627, ZNF646, ZNF692, ZNF865, ZSCAN32
